Organism: Homo sapiens
Source: Probes & Drugs

Targets (38):
- ADGRF1 (adhesion G protein-coupled receptor F1): cellular pActivity 5.55
- ADRA1B (adrenoceptor alpha 1B): biochemical pActivity 5.45
- ADRA1D (adrenoceptor alpha 1D): biochemical pActivity 5.68
- ADRA2A (adrenoceptor alpha 2A): cellular pActivity 5.41
- ADRA2B (adrenoceptor alpha 2B): biochemical pActivity 5.5
- ADRB3 (adrenoceptor beta 3): biochemical pActivity 5.2
- AGTR1 (angiotensin II receptor type 1): cellular pActivity 5.36
- APLNR (apelin receptor): cellular pActivity 5.47
- CHRM1 (cholinergic receptor muscarinic 1): biochemical pActivity 5.63
- CHRM2 (cholinergic receptor muscarinic 2): cellular pActivity 5.4
- CHRM4 (cholinergic receptor muscarinic 4): biochemical pActivity 5.71
- CX3CR1 (C-X3-C motif chemokine receptor 1): cellular pActivity 5.58
- FFAR4 (free fatty acid receptor 4): cellular pActivity 4.99
- FFP: biochemical pActivity 4.62
- FPR1 (formyl peptide receptor 1): cellular pActivity 5.51
- FPR3 (formyl peptide receptor 3): cellular pActivity 5.46
- GLP1R (glucagon like peptide 1 receptor): cellular pActivity 5.41
- GPR119 (G protein-coupled receptor 119): cellular pActivity 5.4
- GPR183 (G protein-coupled receptor 183): cellular pActivity 5.73
- GPR35 (G protein-coupled receptor 35): cellular pActivity 5.35
- GPR65 (G protein-coupled receptor 65): cellular pActivity 5.46
- HDAC6 (histone deacetylase 6): biochemical pActivity 5.46
- HTR1D (5-hydroxytryptamine receptor 1D): biochemical pActivity 5.56
- HTR2A (5-hydroxytryptamine receptor 2A): biochemical pActivity 6.26
- HTR2B (5-hydroxytryptamine receptor 2B): biochemical pActivity 6.64
- HTR2C (5-hydroxytryptamine receptor 2C): biochemical pActivity 6.48
- HTR5A (5-hydroxytryptamine receptor 5A): biochemical pActivity 5.61
- MAGEE1 (MAGE family member E1): biochemical pActivity 5.03
- MAPT (microtubule associated protein tau): biochemical pActivity 5.5
- OPRD1 (opioid receptor delta 1): cellular pActivity 5.06
- OPRK1 (opioid receptor kappa 1): biochemical pActivity 5.98; cellular pActivity 5.55
- OPRL1 (opioid related nociceptin receptor 1): antagonist; biochemical pActivity 8.1; cellular pActivity 7.8
- OPRM1 (opioid receptor mu 1): biochemical pActivity 6.3; cellular pActivity 6.4
- RORC (RAR related orphan receptor C): biochemical pActivity 4.8
- S1PR1 (sphingosine-1-phosphate receptor 1): cellular pActivity 5.5
- SIGMAR1 (sigma receptor chaperone 1): biochemical pActivity 5.64
- TMEM97 (transmembrane protein 97): biochemical pActivity 6.16
- TSPO (translocator protein): biochemical pActivity 5.4

Compound: JTC-801 free base
